# speech-language disorder-1

Organism: Caenorhabditis elegans
Source: Alliance of Genome Resources disease annotations
Evidence codes: IEA electronic annotation

A speech disorder characterized by severe orofacial dyspraxia resulting in largely incomprehensible speech that has material basis in heterozygous mutation in FOXP2 on 7q31.1.

Associated genes (1):
- fkh-7 (Fork-head domain-containing protein): implicated via orthology, IEA based on FOXP2 (Hsa)

Identifier: DOID:0111275
Synonyms: childhood apraxia of speech; developmental apraxia of speech; FOXP2-RELATED CONDITION; SPCH1; speech and language disorder with orofacial dyspraxia; speech-language disorder type 1
Parent terms: is a autosomal dominant disease; is a apraxia; is a Language Development Disorders; is a speech disorder
